Organism: Homo sapiens
Source: miEAA, NPInter mature

microRNAs (8):
hsa-miR-301b-3p, hsa-miR-212-5p, hsa-miR-3666, hsa-miR-186-3p, hsa-miR-19b-1-5p, hsa-miR-132-3p, hsa-miR-199b-5p, hsa-miR-301a-3p

microRNA set: AC002511.1
